Factor: Rif1 (replication timing regulatory factor 1)
Species: Mus musculus
Database: ChIP-Atlas target genes
Method: ChIP-seq peaks within 1 kb of the transcription start site, averaged over public experiments; at most 1,000 genes are listed

Genes ranked by mean peak score (268):
Oasl1, Asmt, Zfp112, Dock9, Garin1a, Tsx, H4f16, Smr3a, Crebzf, Prl5a1, Nsrp1, Mrpl44, Mov10l1, Stk31, Or10d5j, Mis18bp1, Rasef, Or7a35, Hnrnpa1l2-ps2, Tfdp1, Spo11, Plscr5, Or2y8, Gm10406, H4c11,
Tex12, Paqr9, Nqo2, Fam236f, Dmrtc1b, Cyp4a12a, Adh4, Sycp1, Emcn, Ciart, Meiosin, Zfp622, H3c6, H1f4, Vmn1r51, Prps1l1, Henmt1, Cnksr1, Zfp385b, Or6c204, Tex51, Apol7a, Sycp2, Sprr2a2, Sprr2a1,
Dnajc5b, Dazl, Prl8a9, Or1o1, Obp1a, Clec2g, Spata22, Gprc6a, Ppp1r3d, Fam217b, Sgce, Peg10, Tespa1, Or51ab3, Fmo2, Vps11, Hdac2, Ccr1l1, Or13a1, Naip5, Or1e19, Dux, Rnf212b, Zfp354c, Slc9a3,
Rp1, Nrbf2, Klk6, Gm904, Ctse, Ccr3, Gm3667, H4c17, Gpr176, Or5b119, Ddx4, H2bc4, H2ac6, Ctnnd1, Btbd18, H4c3, Psg16, Or5an1, Mrpl33, Homez, Sertm2, 4930579G24Rik, Slco1b2, Taf7l2, Tex19.2,
Ube2q1, Tsnax, Pwwp3b, Mga, Trim44, Slc25a31, Iho1, Zfp280d, H3c7, Dnase2b, Cyp2j8, Tex19.1, Sfi1, Ctcfl, Kdm4c, Mael, H4c4, Sod1, Ska1, Shroom4, Or11g7, H4c12, Slc7a9, Kbtbd7, Cacnb2,
Trat1, Wdr75, Rprm, Nr3c1, Gsdmc, Tle7, Eif5a2, Defb7, Ugt2b38, Trpv2, Tmbim7, Tdrd1, Rhox8, Psma2, Pfn3, Magix, Kansl3, Il1f10, Hsd3b1, H4c18, Gm34650, Gfus, Dnah10, Cd1d2, Scart2,
Susd1, Fmo13, Sycp3, Clec2d, Ssbp4, Htr5b, H4c8, Kbtbd6, Psd4, H2ac24, H2ac23, Smap1, Fut2b, Speer3, Or1o4, H2ab3, Defb9, Btg3, Bag6, Adad1, H2bc1, H2ac1, Rnf145, Micu2, H4c6,
Trpm1, Syce1, Stag3, Gpc2, Retreg2, Rcn2, H4c14, Defb5, Cnppd1, Cops7a, Adh6a, Tdrkh, Ctsq, Sult2a8, Spink11, Spdye4c, Sox30, Gm12790, Foxn3, D8Ertd738e, 2900026A02Rik, Plekhg4, Igfbp3, Vps16, Tgtp2,
Pced1a, Man1a2, Gtf3c6, Or7g12, H1f2, Tpte, Top6bl, Zcwpw1, Kbtbd13, Gm2237, Golim4, Gm3752, Unc119b, Mgl2, Krtap6-2, Hspb3, Actbl2, Supv3l1, Gm6600, Dlk1, Eapp, Cc2d2b, Lyzl1, H1f3, Esp24,
H2bc15, H2ac15, Dock1, Kctd1, Gm10408, Rnf212, Kbtbd12, Vps29, Tmem17, Slc37a3, Shcbp1l, Kcne4, Stx4a, Nt5el, Ankrd31, Sult2a4, Rbm46, H2bc21, H2ac21, H2ac20, Calhm6, Vmn1r81, Pdzrn3, Pdha2, Hoga1,
Gm14625, Pyurf, Mei1, Zmat3, Trpc3, Hspa4l, H3c15, H3c14, H2ac19, H2ac18, H1f5, Gatm, Naip7, Lipo3, Fjx1, Syt12, H3c3, Adam29
